# regulation of DNA stability (GO:0097752)

Organism: Danio rerio
Source: FishEnrichr library GO Biological Process GeneRIF Predicted zscore
Set type: genes predicted for the term from their co-expression with genes already linked to it

Genes (112):
- vangl2 (VANGL planar cell polarity protein 2)
- smarca4a (SWI/SNF related BAF chromatin remodeling complex subunit ATPase 4a)
- prmt6 (protein arginine methyltransferase 6)
- larp7 (La ribonucleoprotein 7, transcriptional regulator)
- dtl (denticleless E3 ubiquitin protein ligase adapter)
- brd2a (bromodomain containing 2a)
- mych (myelocytomatosis oncogene homolog)
- rarab (retinoic acid receptor, alpha b)
- ssrp1a (structure specific recognition protein 1a)
- dkc1 (dyskerin pseudouridine synthase 1)
- spns1 (SPNS lysolipid transporter 1, lysophospholipid)
- pard6gb (par-6 family cell polarity regulator gamma b)
- plk1 (polo-like kinase 1 (Drosophila))
- ncaph (non-SMC condensin I complex, subunit H)
- cnot8 (CCR4-NOT transcription complex, subunit 8)
- elavl1a (ELAV like RNA binding protein 1a)
- ctnnb2 (catenin, beta 2)
- tjp3 (tight junction protein 3)
- pip5k1aa (phosphatidylinositol-4-phosphate 5-kinase, type I, alpha, a)
- cdc25b (cell division cycle 25B)
- snai1a (snail family zinc finger 1a)
- gna13b (G protein subunit alpha 13b)
- sox19a (SRY-box transcription factor 19a)
- tsen54 (TSEN54 tRNA splicing endonuclease subunit)
- ctsba (cathepsin Ba)
- gdf3 (growth differentiation factor 3)
- lbr (lamin B receptor)
- nanog (nanog homeobox)
- pcna (proliferating cell nuclear antigen)
- rad21a (RAD21 cohesin complex component a)
- ddx27 (DEAD-box helicase 27)
- gspt1l (G1 to S phase transition 1, like)
- pou5f3 (POU domain, class 5, transcription factor 3)
- ppfia1 (PTPRF interacting protein alpha 1)
- slc16a3b (solute carrier family 16 member 3b)
- plcg1 (phospholipase C, gamma 1)
- itpr3 (inositol 1,4,5-trisphosphate receptor, type 3)
- tor1 (torsin family 1)
- rac1a (Rac family small GTPase 1a)
- cdk2 (cyclin dependent kinase 2)
- esco2 (establishment of sister chromatid cohesion N-acetyltransferase 2)
- arf1 (ARF GTPase 1)
- tbp (TATA box binding protein)
- tnpo2a (transportin 2a)
- ezh2 (enhancer of zeste 2 polycomb repressive complex 2 subunit)
- septin9a (septin 9a)
- cdh1 (cadherin 1, type 1, E-cadherin (epithelial))
- ruvbl1 (RuvB-like AAA ATPase 1)
- sall4 (spalt-like transcription factor 4)
- axin1 (axin 1)
- ccnb1 (cyclin B1)
- epcam (epithelial cell adhesion molecule)
- cdt1 (chromatin licensing and DNA replication factor 1)
- desi2 (desumoylating isopeptidase 2)
- nfkb1 (nuclear factor of kappa light polypeptide gene enhancer in B-cells 1)
- prim1 (DNA primase subunit 1)
- etv4 (ETS variant transcription factor 4)
- hcfc1a (host cell factor C1a)
- bmb (brambleberry)
- chd8 (chromodomain helicase DNA binding protein 8)
- fgfr1a (fibroblast growth factor receptor 1a)
- sae1 (SUMO1 activating enzyme subunit 1)
- tmprss4a (transmembrane serine protease 4a)
- nucleolin (nucleolin multifunctional protein)
- metap2b (methionyl aminopeptidase 2b)
- plrg1 (pleiotropic regulator 1)
- lnx2b (ligand of numb-protein X 2b)
- rbpja (recombination signal binding protein for immunoglobulin kappa J region a)
- chd7 (chromodomain helicase DNA binding protein 7)
- ajuba (ajuba LIM protein)
- rab8a (RAB8A, member RAS oncogene family)
- aurka (aurora kinase A)
- smad5 (SMAD family member 5)
- ccnd1 (cyclin D1)
- aspm (assembly factor for spindle microtubules)
- ippk (inositol-pentakisphosphate 2-kinase)
- znf574 (zinc finger protein 574)
- smarcc1a (SWI/SNF related BAF chromatin remodeling complex subunit C1a)
- racgap1 (Rac GTPase activating protein 1)
- fbl (fibrillarin rRNA 2'-O-methyltransferase)
- anln (anillin, actin binding protein)
- tbx16 (T-box transcription factor 16)
- hdac1 (histone deacetylase 1)
- pak4 (p21 protein (Cdc42/Rac)-activated kinase 4)
- polm (polymerase (DNA directed), mu)
- ror2 (receptor tyrosine kinase-like orphan receptor 2)
- dvl2 (dishevelled segment polarity protein 2)
- llgl1 (LLGL scribble cell polarity complex component 1)
- ncapd2 (non-SMC condensin I complex, subunit D2)
- unga (uracil DNA glycosylase a)
- ctcf (CCCTC-binding factor (zinc finger protein))
- snu13b (SNU13 homolog, small nuclear ribonucleoprotein b (U4/U6.U5))
- ccnb2 (cyclin B2)
- sox3 (SRY-box transcription factor 3)
- ccne1 (cyclin E1)
- ttk (ttk protein kinase)
- slc43a1a (solute carrier family 43 member 1a)
- prpf8 (pre-mRNA processing factor 8)
- akt2 (AKT serine/threonine kinase 2)
- cad (carbamoyl-phosphate synthetase 2, aspartate transcarbamylase, and dihydroorotase)
- mapk14a (mitogen-activated protein kinase 14a)
- ctnna1 (catenin alpha 1)
- med24 (mediator complex subunit 24)
- foxh1 (forkhead box H1)
- panx1a (pannexin 1a)
- sass6 (SAS-6 centriolar assembly protein)
- micall2b (mical-like 2b)
- eif4ebp3l (eukaryotic translation initiation factor 4E binding protein 3, like)
- nolc1 (nucleolar and coiled-body phosphoprotein 1)
- ddx39ab (DExD-box helicase 39Ab)
- irag2 (inositol 1,4,5-triphosphate receptor associated 2)
- haus3 (HAUS augmin like complex subunit 3)
